RBBP9 (Homo sapiens): relations recorded in curated interaction databases

RBBP9 interacts with GOT1 (BioGRID) [PMID 33961781]; RB1 (BioGRID/HPRD) [PMID 9697699, 21689726]; RBL1 (BioGRID/HPRD) [PMID 9697699]; RBL2 (BioGRID/HPRD) [PMID 9697699]; RCBTB2 (IntAct/BioGRID) [PMID 32296183]; TERF2IP (IntAct/BioGRID) [PMID 21044950]; TRIM67 (BioGRID) [PMID 36215168]; YRDC (HPRD) [PMID 12730717].